Organism: Mus musculus
Source: TransmiR v3, ChIP-seq

Level 1: binding at a predicted promoter (1):
mmu-mir-6236

Transcription factor: Phrf1 (PHD and ring finger domains 1)
